Organism: Homo sapiens
Source: ChEA3 tissue library, fibroblast
Content: genes co-expressed with the factor in samples of this tissue

Co-expressed genes (300):
MLLT6, KDM2A, ZZEF1, SMCR8, SRCAP, WDTC1, BRD2, MED13L, CREBBP, CDC42BPB, PRRC2B, CIC, PEAK1, TNRC18, KMT2D, ZBTB4, FOXK2, ARHGAP35, ZHX3, PLEKHM1, CACNA1C, DMWD, MICAL3, MTCL2, CSNK1D,
BBS5, RPTOR, HECTD4, ZSWIM8, NPLOC4, MPRIP, PKD1, BCL9L, CICP14, NOTCH2, NUMA1, DVL3, MGRN1, EVC, ZNF592, NUTM2D, PPP1R9B, MLLT1, MAVS, RAB11FIP3, SEC16A, FAM168A, MEF2D, SKI, ATXN1L,
MTMR3, GSK3B, ZNF687, SH2B1, RAI1, UBR4, THRA, TAOK2, ARHGEF11, FBRS, MNT, AGPAT3, TRRAP, BRD1, CTIF, ARHGAP23, KIRREL1, ADD1, AFF4, WNK1, TBC1D10B, SAMD4B, ZC3H7B, AP2A2, ACIN1,
ZBTB7B, PI4KA, MIDN, WDR82, SBF1, KMT2B, NFAT5, RAB11FIP5, TANC2, RGP1, KIF13A, TNK2, ATF4, RP11-958N24.1, BAHCC1, TRIO, SMARCC2, SLC35E2B, CHD2, POLR2A, ZNF777, TBX3, SUPT6H, KDM4B, ANKRD52,
ABL1, NUTM2A, RAPGEF1, KHNYN, GNA11, TMEM127, MAFG, PACS1, ZNF746, NCOR2, TRAK1, GBF1, PLEKHM2, MAP4, MYO18A, ATXN7L3, PLEKHH3, MEGF8, SPTAN1, AP3D1, CBX7, ATN1, NAV1, JOSD1, TEP1,
GPR107, PKD1P1, NFIX, BRPF3, MAP3K12, HERC2, PRRC2A, WIZ, PATL1, CFLAR, ZMIZ1, NDST1, ZNF609, PIP5K1C, SNX33, DNAJB2, ZNF512B, SIK2, RNF40, FOSL2, WDFY3, PPARD, NPIPA1, MAST2, ABCA2,
SZT2, SIK3, KDM5C, SYMPK, DCLK2, USP36, ARHGEF12, CUEDC1, HIVEP2, ZMIZ2, SUPT5H, SNX29, PPP1R18, TRAPPC10, FAM168B, IQSEC1, MORC4, NFE2L1, RNF213, HUWE1, SEC14L1, EXOC7, RABL6, STRN4, C15orf62,
UBN1, TRIM8, HTT, DLG4, CTDSP2, EVI5L, TIMP2, NCKAP5L, ZNF646, CEP170B, RARA, MARK4, FLYWCH1, ATP2A2, ZBTB47, STIM1, ABHD17A, EPN1, SBF2, FARP1, UBE2Z, USF2, TOM1L2, CC2D1B, LRP1,
TRAF3, ASXL1, UBXN6, DDX17, ARHGAP21, DLST, IDS, ERC1, MLXIP, SRC, GRINA, EP300, IP6K1, PCNX1, RP11-192H23.4, SLC27A1, METRNL, HERC1, RUNX1, DNM2, SF1, CLSTN1, MAPKAPK2, UPF1, MADD,
AP2A1, DYNC1H1, ST3GAL2, DENND5A, SFT2D2, POM121C, PCBP2, MTSS2, NCOA6, MAPK3, SFSWAP, ATXN2L, ZNF865, DOT1L, AMDHD1, ABR, AHRR, MINK1, LEMD2, MICALL1, WDR81, SSTR1, WASF2, ANKLE2, ATRN,
ZFYVE26, TNKS, CIZ1, FKBP8, FAM241A, REXO1, CNOT12, PIP4K2B, ZKSCAN8, WDR26, PLXNA1, PKN1, MARF1, DLG5, ZXDC, WTIP, ZNF664, CPSF7, GNB1, RALGAPB, FOXK1, ATG2A, RP11-1212A22.1, ATP8B2, KLHL21,
SMG1, RUSC2, TBC1D2B, SCAF1, PCNX3, NUTM2B, JUN, CDKN1B, SLC9A1, RAB5B, ARHGEF2, TEAD1, PLCD3, EXT1, TECPR2, PRKACA, CLCN6, MARK2, BLOC1S6, TBC1D8B, ZNF282, H6PD, AMBRA1, NLGN2, ELF4

Transcription factor: MECP2 (methyl-CpG binding protein 2)
